# Liver_Nakagawa04_14genes

Organism: Homo sapiens
Source: GeneSigDB
Tissue: Liver
Study organism: Human
Platform: affy_U133A
Source paper: PMID 15326482, Table3b1

Table 3b. Down-regulated genes in CAFs versus fibroblasts from normal liver (fold change >2  P<0.05)

Genes (13):
BEX1, BEX4, C1R, CEBPD, CEMIP, DPYSL2, FBN2, ID2, MEIS1, PAPPA, TCEA1, TRIM9, TWIST1
